Organism: Danio rerio
Source: Alliance of Genome Resources disease annotations
Evidence codes: IEA electronic annotation

Associated genes (1):
- cfap52 (cilia and flagella associated protein 52): implicated via orthology, IEA based on CFAP52 (Hsa)

Disease: visceral heterotaxy 10
A visceral heterotaxy that is characterized by a failure to generate normal left-right visceral asymmetry during embryogenesis, which can result in heterotaxy syndrome or situs inversus totalis and that has material basis in homozygous mutation in the CFAP52 gene on chromosome 17p13.
Identifier: DOID:0051024
Synonyms: autosomal visceral heterotaxy 10 with male infertility; HTX10; Visceral Heterotaxy 10, Autosomal
Parent terms: is a autosomal recessive disease; is a male infertility; is a Visceroatrial Heterotaxy, Autosomal Recessive
